Organism: Homo sapiens
Source: Harmonizome dataset HMDB Metabolites of Enzymes
Set type: metabolite
Association: protein-metabolite associations by manual literature curation
Measurement: association by literature curation

Genes (34):
APOA1, APOA4, APOA5, APOB, APOC3, APOE, CD36, CEL, CES1, CETP, CPT1A, CPT1B, CPT2, DGAT1, DGAT2, LIPA, LIPC, LIPE, LIPF, LIPG, LPL, MGLL, MOGAT1, MOGAT2, MOGAT3,
MTTP, P4HB, PLB1, PNLIP, PNLIPRP1, PNLIPRP2, PNPLA3, PNPLA4, SLC27A1

Set: TG(20:3n6/24:0/20:3n6)
Link: http://www.hmdb.ca/metabolites/HMDB53725
